Relations of Homo sapiens EIF3M in MSigDB transcription factor motif sets, through Pathway Commons

EIF3M has its expression controlled by ELK1; SP1.